# brainstem nucleus

Organism: Mus musculus
Source: Alliance of Genome Resources curated wild-type expression
Aspect: anatomical structure
Further genes annotated only to more specific terms: 301

Genes expressed here (107):
- Txnl1 (thioredoxin-like 1): (TS28, RNA in situ) PMID:16438969
- Cbln1 (cerebellin 1 precursor protein): (TS28, RNA in situ) PMID:16930405
- Pax6 (paired box 6): (TS25, RNA in situ) PMID:10595513
- Gpr151 (G protein-coupled receptor 151): (TS26, RNA in situ) PMID:15111018
- Eepd1 (endonuclease/exonuclease/phosphatase family domain containing 1): (TS21, RNA in situ) PMID:16139508
- Ptp4a1 (protein tyrosine phosphatase 4a1): (TS22, RNA in situ) PMID:23106268
- Lin7c (lin-7 homolog C, crumbs cell polarity complex component): (TS22, RNA in situ) PMID:23106268
- Cdh18 (cadherin 18): (TS28, RNA in situ) PMID:21862448
- Tph2 (tryptophan hydroxylase 2): (TS26, immunohistochemistry) PMID:19181488; (TS26, RNA in situ) PMID:19181488; 2 more
- Set (SET nuclear proto-oncogene): (TS26, RNA in situ) PMID:10847589
- Fgf13 (fibroblast growth factor 13): (TS28, RNA in situ) PMID:10644718
- Cyp17a1 (cytochrome P450, family 17, subfamily a, polypeptide 1): (TS24, immunohistochemistry) PMID:7588260; (TS26, immunohistochemistry) PMID:7588260; 1 more
- Pou4f1 (POU domain, class 4, transcription factor 1): (TS20, immunohistochemistry) PMID:10414983
- Stx12 (syntaxin 12): (TS24, immunohistochemistry) PMID:12172780
- Met (met proto-oncogene, receptor tyrosine kinase): (TS24, immunohistochemistry) PMID:23548689; (TS25, RNA in situ) PMID:23548689; 6 more
- Slc12a5 (solute carrier family 12, member 5): (TS26, immunohistochemistry) PMID:36497119
- Ms4a3 (membrane-spanning 4-domains, subfamily A, member 3): (TS24, immunohistochemistry) PMID:15704002
- Kirrel3 (kirre like nephrin family adhesion molecule 3): (TS27, RNA in situ) PMID:18022324; (TS21, RNA in situ) PMID:15908127
- Kdm6b (KDM1 lysine (K)-specific demethylase 6B): (TS26, RNA in situ) PMID:23103168
- Lypd1 (Ly6/Plaur domain containing 1): (TS20, RNA in situ) PMID:16236524
- Gpr139 (G protein-coupled receptor 139): (TS26, RNA in situ) PMID:16378626
- Atp8a1 (ATPase phospholipid transporting 8A1): (TS28, RNA in situ) PMID:11015572
- Lingo1 (leucine rich repeat and Ig domain containing 1): (TS24, immunohistochemistry) PMID:18186492
- Atoh1 (atonal bHLH transcription factor 1): (TS26, knock-in reporter) PMID:18212062; (TS26, knock-in reporter) PMID:16202707; 1 more
- Map2k4 (mitogen-activated protein kinase kinase 4): (TS28, RNA in situ) PMID:10095085
- Lhx3 (LIM homeobox protein 3): (TS24, RNA in situ) PMID:7626792
- Pirt (phosphoinositide-interacting regulator of transient receptor potential channels): (TS21, RNA in situ) PMID:16139508
- Nos1 (nitric oxide synthase 1, neuronal): (TS27, immunohistochemistry) PMID:22262671; (TS26, immunohistochemistry) PMID:22262671
- Npff (neuropeptide FF-amide peptide precursor): (TS28, RNA in situ) PMID:16515822
- Oprd1 (opioid receptor, delta 1): (TS25, RNA in situ) PMID:9502813; (TS26, RNA in situ) PMID:9502813
- Calm2 (calmodulin 2): (TS22, RNA in situ) PMID:25519244
- Gpr142 (G protein-coupled receptor 142): (TS26, RNA in situ) PMID:16378626
- Sema6a (sema domain, transmembrane domain (TM), and cytoplasmic domain, (semaphorin) 6A): (TS25, immunohistochemistry) PMID:19063725
- Atp8a2 (ATPase, aminophospholipid transporter-like, class I, type 8A, member 2): (TS28, RNA in situ) PMID:11015572
- Gjc2 (gap junction protein, gamma 2): (TS28, RNA in situ) PMID:11160382
- Dstn (destrin): (TS22, RNA in situ) PMID:23106268
- Tmeff1 (transmembrane protein with EGF-like and two follistatin-like domains 1): (TS28, RNA in situ) PMID:11025219
- Phox2b (paired-like homeobox 2b): (TS20, immunohistochemistry) PMID:18031722; (TS27, immunohistochemistry) PMID:29192291; 1 more
- Camk1 (calcium/calmodulin-dependent protein kinase I): (TS28, RNA in situ) PMID:17056143
- Trh (thyrotropin releasing hormone): (TS22, RNA in situ) PMID:21345367
- Tacr1 (tachykinin receptor 1): (TS27, immunohistochemistry) PMID:29192291; (TS24, immunohistochemistry) PMID:23103168; 4 more
- Hapln4 (hyaluronan and proteoglycan link protein 4): (TS28, immunohistochemistry) PMID:14550776
- Efna5 (ephrin A5): (TS20, RNA in situ) PMID:19576892
- Gata2 (GATA binding protein 2): (TS22, RNA in situ) PMID:21345367
- Clip3 (CAP-GLY domain containing linker protein 3): (TS23, RNA in situ) PMID:23482493
- Gpc3 (glypican 3): (TS26, RNA in situ) PMID:28558017
- Sox11 (SRY (sex determining region Y)-box 11): (TS26, RNA in situ) PMID:9632656; (TS22, RNA in situ) PMID:9632656
- Barhl1 (BarH like homeobox 1): (TS26, RNA in situ) PMID:24832731; (TS26, RNA in situ) PMID:18212062
- Hspb8 (heat shock protein family B (small) member 8): (TS28, RNA in situ) PMID:22213583
- Camk1g (calcium/calmodulin-dependent protein kinase I gamma): (TS26, RNA in situ) PMID:17056143; (TS27, RNA in situ) PMID:17056143; 1 more
- Cdh11 (cadherin 11): (TS24, RNA in situ) PMID:8853994
- Jph3 (junctophilin 3): (TS28, RNA in situ) PMID:14559359
- Hspe1 (heat shock protein 1 (chaperonin 10)): (TS22, RNA in situ) PMID:23106268
- Foxp2 (forkhead box P2): (TS26, immunohistochemistry) PMID:24832731
- Sv2a (synaptic vesicle glycoprotein 2a): (TS26, immunohistochemistry) PMID:23937191; (TS24, immunohistochemistry) PMID:23937191
- Zeb2 (zinc finger E-box binding homeobox 2): (TS22, RNA in situ) PMID:16957952
- Id2 (inhibitor of DNA binding 2): (TS24, RNA in situ) PMID:8989524
- Sncg (synuclein, gamma): (TS20, immunohistochemistry) PMID:14585981; (TS26, immunohistochemistry) PMID:14585981
- Pip5k1c (phosphatidylinositol-4-phosphate 5-kinase, type 1 gamma): (TS28, RNA in situ) PMID:15018809
- Mgll (monoglyceride lipase): (TS22, RNA in situ) PMID:21345367
- Reep3 (receptor accessory protein 3): (TS22, RNA in situ) PMID:21345367
- Dmrtb1 (DMRT-like family B with proline-rich C-terminal, 1): (TS26, RNA in situ) PMID:41630050
- Plxna3 (plexin A3): (TS24, RNA in situ) PMID:11241833
- Ppp1r1c (protein phosphatase 1, regulatory inhibitor subunit 1C): (TS21, RNA in situ) PMID:16139508
- Chat (choline O-acetyltransferase): (TS26, immunohistochemistry) PMID:18675571; (TS27, immunohistochemistry) PMID:29192291; 1 more
- Mir218-1 (microRNA 218-1): (TS20, RNA in situ) PMID:30578296
- Ostf1 (osteoclast stimulating factor 1): (TS28, knock-in reporter) PMID:28936620
- Pax2 (paired box 2): (TS21, immunohistochemistry) PMID:23548689; (TS26, immunohistochemistry) PMID:23103168
- Foxd4 (forkhead box D4): (TS23, RNA in situ) PMID:8530406
- Calm1 (calmodulin 1): (TS22, RNA in situ) PMID:25519244
- Rgs4 (regulator of G-protein signaling 4): (TS21, RNA in situ) PMID:14627646
- Mir218-2 (microRNA 218-2): (TS20, RNA in situ) PMID:30578296
- Calm3 (calmodulin 3): (TS22, RNA in situ) PMID:25519244
- Plxna1 (plexin A1): (TS27, immunohistochemistry) PMID:11241833; (TS24, RNA in situ) PMID:11241833
- Ntrk2 (neurotrophic tyrosine kinase, receptor, type 2): (TS20, RNA in situ) PMID:18760367
- Isl2 (insulin related protein 2 (islet 2)): (TS24, immunohistochemistry) PMID:28583412
- Pnck (pregnancy upregulated non-ubiquitously expressed CaM kinase): (TS28, RNA in situ) PMID:17056143
- Adam11 (a disintegrin and metallopeptidase domain 11): (TS28, RNA in situ) PMID:12088751
- Med1 (mediator complex subunit 1): (TS23, RNA in situ) PMID:12270043; (TS25, RNA in situ) PMID:12270043
- Crh (corticotropin releasing hormone): (TS24, immunohistochemistry) PMID:23548689
- Cntn2 (contactin 2): (TS23, RNA in situ) PMID:12182881
- Npc1 (NPC intracellular cholesterol transporter 1): (TS28, RNA in situ) PMID:10936208; (TS23, RNA in situ) PMID:10936208
- Tnk2 (tyrosine kinase, non-receptor, 2): (TS26, RNA in situ) PMID:16750431
- Camk1d (calcium/calmodulin-dependent protein kinase ID): (TS26, RNA in situ) PMID:17056143; (TS28, RNA in situ) PMID:17056143; 1 more
- Id4 (inhibitor of DNA binding 4): (TS24, RNA in situ) PMID:8989524
- Tmcc1 (transmembrane and coiled coil domains 1): (TS22, RNA in situ) PMID:21345367
- Tmod2 (tropomodulin 2): (TS28, knock-in reporter) PMID:12799133
- Omg (oligodendrocyte myelin glycoprotein): (TS22, immunohistochemistry) PMID:19892785
- Kcna1 (potassium voltage-gated channel, shaker-related subfamily, member 1): (TS25, RNA in situ) PMID:9671659; (TS22, RNA in situ) PMID:9671659
- Aass (aminoadipate-semialdehyde synthase): (TS28, RNA in situ) PMID:11163791
- Sst (somatostatin): (TS24, immunohistochemistry) PMID:23103168; (TS26, immunohistochemistry) PMID:23103168; 1 more
- Vezt (vezatin, adherens junctions transmembrane protein): (TS28, RNA in situ) PMID:20188128
- Phox2a (paired-like homeobox 2a): (TS20, immunohistochemistry) PMID:10882479; (TS21, immunohistochemistry) PMID:14627646; 1 more
- Isl1 (ISL1 transcription factor, LIM/homeodomain): (TS20, immunohistochemistry) PMID:18031722; (TS24, immunohistochemistry) PMID:28583412
- Jph4 (junctophilin 4): (TS28, RNA in situ) PMID:14559359
- Tbx20 (T-box 20): (TS28, RNA in situ) PMID:37738262
- Lrrk2 (leucine-rich repeat kinase 2): (TS22, RNA in situ) PMID:20403420; (TS24, RNA in situ) PMID:20403420
- Lrrtm3 (leucine rich repeat transmembrane neuronal 3): (TS22, RNA in situ) PMID:21345367
- Sirt1 (sirtuin 1): (TS22, immunohistochemistry) PMID:21054562
- Cul5 (cullin 5): (TS24, knock-in reporter) PMID:30269386; (TS26, knock-in reporter) PMID:30269386
- Dbh (dopamine beta hydroxylase): (TS26, immunohistochemistry) PMID:7588260
- Robo3 (roundabout guidance receptor 3): (TS24, immunohistochemistry) PMID:30697732; (TS23, immunohistochemistry) PMID:30697732; 2 more
- Nr3c2 (nuclear receptor subfamily 3, group C, member 2): (TS28, immunohistochemistry) PMID:11338179
- Th (tyrosine hydroxylase): (TS24, immunohistochemistry) PMID:23548689
- Epha7 (Eph receptor A7): (TS22, immunohistochemistry) PMID:10640695; (TS20, immunohistochemistry) PMID:10640695
- Nrcam (neuronal cell adhesion molecule): (TS23, immunohistochemistry) PMID:12182881; (TS21, RNA in situ) PMID:12182881; 1 more
- Sema4f (sema domain, immunoglobulin domain (Ig), TM domain, and short cytoplasmic domain): (TS28, RNA in situ) PMID:21945643; (TS24, RNA in situ) PMID:21945643; 3 more

Identifier: EMAPA:32790
Parent terms: is a brain nucleus; part of brainstem
Child terms with annotated genes: inferior olivary nucleus (70); abducens nucleus (6); cochlear nucleus (64); cuneate nucleus (19); dorsal motor nucleus of vagus nerve (27); dorsal tegmental nucleus (8); edinger-westphal nucleus (7); facial nucleus (92); gigantocellular reticular nucleus (23); hypoglossal nucleus (26); interpeduncular nucleus (42); lateral reticular nucleus (14); laterodorsal tegmental nucleus (5); locus coeruleus (47); medial vestibular nucleus (14); nucleus ambiguus (10); nucleus of darkschewitsch (3); nucleus of trapezoid body (16); oculomotor nucleus (21); parabigeminal nucleus (3); parabrachial nucleus (15); pontine nucleus (82); raphe magnus nucleus (6); raphe nucleus (70); raphe pallidus nucleus (4); red nucleus (46); reticular tegmental nucleus (10); solitary tract nucleus (23); spinal vestibular nucleus (8); superior olivary nucleus (28); trigeminal nucleus (84); trochlear nucleus (9); ventral tegmental nucleus (3); vestibular nucleus (34); gracile nucleus (2); raphe obscurus nucleus (2); nucleus of lateral lemniscus (9); nucleus incertus (5); magnocellular reticular nucleus (1)
